Organism: Homo sapiens
Source: Enrichr library Rummagene transcription factors
Set type: gene sets mined from supplementary tables of open-access papers
Resource: https://rummagene.com/

Genes (219):
ABCA6, AKT1S1, AKT2, ANKRD28, ARID4A, ART3, ASTN1, ASXL1, BMP2, BRD8, C1QTNF3, CACNA2D1, CADM1, CAMK2G, CCDC89, CD109, CDKN1A, CDKN1C, CEP95, CFAP161, CFL2, CHCHD7, CHD2, CIRSR, CLIP2,
CLPX, CLSTN1, CNNM3, CREBL2, CSNK1G3, CSRNP3, DBNDD2, DDIT4, DDX46, DDX5, DENND2B, DHRS3, DIXDC1, DLL1, DNAJB12, DTNA, EHD1, EIF4EBP2, EIF4G1, EML1, EN2, EPHB2, ERG, ETV1, ETV5,
EZH1, FGF10, FGF9, FOSL2, FOXG1, FOXN3, FOXO1, FOXP2, FRY, FSTL1, GCNT2, GFI1B, GNAO1, GNAS, GRAP2, GRB7, H3-3A, H3-5, HBP1, HEBP2, HLX, HNF1A, HNRNPA0, HOXA1, HOXA10,
HOXA11, HOXA2, HOXB8, HR, HSH2D, ID2, IKZF4, IL1RAPL1, IL6ST, INSIG1, IRX4, ITGB8, JAG1, JPH3, KCNA1, KCNJ16, KDM6A, KIF20A, KLF12, KLF9, KRT85, LAMC2, LEMD1, LHX9, LIFR,
LIMK2, LIX1L, LMO4, MAFF, MAP4K5, MAPK10, MBTPS1, MDGA1, MDK, MEIS2, MITF, MLLT6, MMP13, MOBP, MRGPRF, MTX1, NAA15, NDRG1, NDUFA5, NEDD4, NFIB, NFIX, NKX2-2, NR1D1, NR2F1,
NRG1, NTN1, NUB1, OSBPL5, OTUD7B, PAK1, PCDH18, PDGFA, PELI2, PHF21A, PHOX2B, PI4K2A, PIK3C2A, PIK3IP1, PITPNC1, PITX2, PLAG1, PNPLA2, POU2F1, PPM1B, PRDM1, PROX1, PSEN1, PTCH1, PTGR3,
PTMS, PTS, PURA, RAD21, RASD1, RASD2, RBM39, ROGDI, ROR1, RORA, RSF1, SALL3, SATB2, SCRN3, SELENOP, SEMA6D, SERINC3, SERTAD4, SH2D4A, SH3GL3, SH3RF1, SIAH3, SIN3A, SLC10A7, SLC25A39,
SLC38A3, SLU7, SMAD5, SNCAIP, SQSTM1, SREK1, SRSF1, STK35, STOML3, STX16, STX6, TBC1D17, TBCC, TBL1X, TBL1Y, TBX4, TCF15, TCF7, TEK, TET2, TFAP4, TGFB3, THBS3, THRA, TMEM71,
TMPRSS15, TNRC6A, TRERF1, TRIM63, TRIM8, TSC22D3, TSHZ3, TSPAN13, TSSK2, TXNDC12, ULK1, UTY, VSIG2, WBP2NL, WNT2B, XPO7, YTHDC1, ZMAT4, ZNF711

Gene set: PMC5787244-13229 2018 191 MOESM1 ESM.xlsx-FOXO1 GSEA txt-PROBE FOXO1
Study: PMC5787244
